bone marrow cell
Homo sapiens, Harmonizome dataset TISSUES Experimental Tissue Protein Expression Evidence Scores

The soft, fatty, vascular tissue that fills most bone cavities and is the source of red blood cells and many white blood cells. (BRENDA Tissue and Enzyme Source Ontology, BTO_0004850)

Set type: tissue
Association: protein-tissue associations by integrating evidence from experimental studies
Measurement: association by data aggregation

Genes (77):
- GTF2H4 (general transcription factor IIH subunit 4)
- FLNA (filamin A)
- SPTBN4 (spectrin beta, non-erythrocytic 4)
- NCF1 (neutrophil cytosolic factor 1)
- ENPP1 (ectonucleotide pyrophosphatase/phosphodiesterase 1)
- VCL (vinculin)
- SPTB (spectrin beta, erythrocytic)
- DDI1 (DDI proteasomal shuttling factor 1)
- GPI (glucose-6-phosphate isomerase)
- SPTBN2 (spectrin beta, non-erythrocytic 2)
- NHERF4 (NHERF family PDZ scaffold protein 4)
- WDFY3 (WD repeat and FYVE domain containing 3)
- SMC3 (structural maintenance of chromosomes 3)
- SPTA1 (spectrin alpha, erythrocytic 1)
- VWF (von Willebrand factor)
- CLTC (clathrin heavy chain)
- NBEAL1 (neurobeachin like 1)
- DIAPH1 (diaphanous related formin 1)
- MMRN1 (multimerin 1)
- SPATA17 (spermatogenesis associated 17)
- F5 (coagulation factor V)
- ZNF559 (zinc finger protein 559)
- TAF1B (TATA-box binding protein associated factor, RNA polymerase I subunit B)
- WNT8B (Wnt family member 8B)
- UBE2O (ubiquitin conjugating enzyme E2 O)
- DAAM2 (dishevelled associated activator of morphogenesis 2)
- TPP2 (tripeptidyl peptidase 2)
- UTRN (utrophin)
- HSP90AA1 (heat shock protein 90 alpha family class A member 1)
- VCP (valosin containing protein)
- CCT3 (chaperonin containing TCP1 subunit 3)
- LRRC57 (leucine rich repeat containing 57)
- YARS1 (tyrosyl-tRNA synthetase 1)
- DYNC1H1 (dynein cytoplasmic 1 heavy chain 1)
- NEXN (nexilin F-actin binding protein)
- IRF7 (interferon regulatory factor 7)
- SLC12A1 (solute carrier family 12 member 1)
- PDIA4 (protein disulfide isomerase family A member 4)
- EHD1 (EH domain containing 1)
- UNC13D (unc-13 homolog D)
- COPA (coat protein complex I subunit alpha)
- ALB (albumin)
- MYO18A (myosin XVIIIA)
- LTF (lactotransferrin)
- HSP90B1 (heat shock protein 90 beta family member 1)
- TMC1 (transmembrane channel like 1)
- CASS4 (Cas scaffold protein family member 4)
- CFAP36 (cilia and flagella associated protein 36)
- WDR44 (WD repeat domain 44)
- ZSCAN12 (zinc finger and SCAN domain containing 12)
- WDR1 (WD repeat domain 1)
- CCDC181 (coiled-coil domain containing 181)
- KIF16B (kinesin family member 16B)
- HK1 (hexokinase 1)
- DAAM1 (dishevelled associated activator of morphogenesis 1)
- FGB (fibrinogen beta chain)
- FGA (fibrinogen alpha chain)
- DCTN1 (dynactin subunit 1)
- STIP1 (stress induced phosphoprotein 1)
- CNGB1 (cyclic nucleotide gated channel subunit beta 1)
- ARHGAP45 (Rho GTPase activating protein 45)
- ACLY (ATP citrate lyase)
- CREB1 (cAMP responsive element binding protein 1)
- NBEAL2 (neurobeachin like 2)
- P4HB (prolyl 4-hydroxylase subunit beta)
- UGGT1 (UDP-glucose glycoprotein glucosyltransferase 1)
- UGGT2 (UDP-glucose glycoprotein glucosyltransferase 2)
- ANK1 (ankyrin 1)
- PIEZO2 (piezo type mechanosensitive ion channel component 2)
- GPD2 (glycerol-3-phosphate dehydrogenase 2)
- PYGL (glycogen phosphorylase L)
- PYGB (glycogen phosphorylase B)
- UBR4 (ubiquitin protein ligase E3 component n-recognin 4)
- SYTL4 (synaptotagmin like 4)
- PSPC1 (paraspeckle component 1)
- CREM (cAMP responsive element modulator)
- VPS13A (vacuolar protein sorting 13 homolog A)
